Organism: Danio rerio
Source: FishEnrichr library GO Biological Process GeneRIF
Set type: genes linked to the term through PubMed papers that mention both

Genes (9):
atp1a1a.1, trpv6, piezo1, enpp1, panx1a, ap1b1, gcm2, hif1ab, entpd1

Gene set: calcium ion homeostasis (GO:0055074)
